Organism: Rattus norvegicus
Source: Gene Ontology annotations
Aspect: biological process
Evidence codes: ISO sequence orthology; ISS sequence or structural similarity

Genes annotated directly (3):
- Esrrb (estrogen-related receptor beta): involved in, ISS; ISO
- Nr5a2 (nuclear receptor subfamily 5, group A, member 2): involved in, ISS; ISO
- Tfap2c (transcription factor AP-2 gamma): involved in, ISO

GO term: morula formation
The initial formation of a spherical embryonic mass of blastomeres formed before the blastula and resulting from cleavage of the fertilized ovum.
Identifier: GO:0140001
Parent terms: is a anatomical structure formation involved in morphogenesis
